Gene list: ATP transport
Species: Homo sapiens
Database: Harmonizome dataset GO Biological Process Annotations 2023
Description: The directed movement of ATP, adenosine triphosphate, into, out of or within a cell, or between cells, by means of some agent such as a transporter or pore. (Gene Ontology, GO_0015867)
Link: http://amigo.geneontology.org/amigo/term/GO_0015867
Set type: biological process
Association: gene-biological process associations from curated gene annotations
Measurement: association by literature curation

Genes (14):
ABCC6, CALHM1, CALHM3, CD47, CR1, SLC17A9, SLC25A17, SLC25A23, SLC25A24, SLC25A25, SLC25A4, SLC25A41, SLC25A42, SLC25A5
